Organism: Mus musculus
Source: Gene Ontology annotations
Aspect: biological process
Evidence codes: IEA electronic annotation

Genes annotated directly (3):
- Sesn1 (sestrin 1): involved in, IEA
- Sesn2 (sestrin 2): involved in, IEA
- Sesn3 (sestrin 3): involved in, IEA

Further genes annotated to more specific terms (9):
Cd36, Fbln5, Atox1, Dhfr, Nfe2l2, Epor, Adcyap1r1, Atp7a, Gch1

GO term: regulation of response to reactive oxygen species
Any process that modulates the frequency, rate or extent of response to reactive oxygen species.
Identifier: GO:1901031
Synonyms: regulation of response to active oxygen species; regulation of response to AOS; regulation of response to reactive oxidative species; regulation of response to reactive oxygen intermediate; regulation of response to ROI; regulation of response to ROS
Parent terms: is a regulation of response to oxidative stress
Regulates: regulates response to reactive oxygen species
Child terms with annotated genes: negative regulation of response to reactive oxygen species (1); positive regulation of response to reactive oxygen species (1); regulation of removal of superoxide radicals (7)
